Organism: Candida parapsilosis CDC317
Source: Gene Ontology annotations
Aspect: molecular function
Evidence codes: IEA electronic annotation

Genes annotated directly (3):
- CPAR2_106790 (uncharacterized protein): enables, IEA
- CPAR2_700290 (uncharacterized protein): enables, IEA
- CPAR2_700300 (uncharacterized protein): enables, IEA

GO term: Rho GDP-dissociation inhibitor activity
Prevents the dissociation of GDP from the small GTPase Rho, thereby preventing GTP from binding.
Identifier: GO:0005094
Parent terms: is a GDP-dissociation inhibitor activity
